# manganese ion binding

Organism: Candidozyma auris
Source: Gene Ontology annotations
Aspect: molecular function
Evidence codes: IEA electronic annotation

Binding to a manganese ion (Mn).

Genes annotated directly: enables, IEA (11):
B9J08_000105, B9J08_000528, B9J08_002272, B9J08_005411, B9J08_005446, CJI97_000110, CJI97_001389, CJI97_001815, CJI97_005494, CJI97_005529, CYR1

Identifier: GO:0030145
Synonyms: manganese binding; Mn binding
Parent terms: is a transition metal ion binding
